Compound: JWS USC 751X
Species: Homo sapiens
Database: Probes & Drugs

Targets (4):
- CHRM2 (cholinergic receptor muscarinic 2): biochemical pActivity 6.22
- ACHE (acetylcholinesterase (Yt blood group)): biochemical pActivity 6.33
- CHRM1 (cholinergic receptor muscarinic 1): biochemical pActivity 6.01
- BCHE (butyrylcholinesterase): biochemical pActivity 5.0
